# regulation of execution phase of apoptosis

Organism: Homo sapiens
Source: Harmonizome dataset GO Biological Process Annotations 2025
Set type: biological process
Association: gene-biological process associations from curated gene annotations
Measurement: association by literature curation

Any process that modulates the frequency, rate or extent of execution phase of apoptosis. (Gene Ontology, GO_1900117)

Genes (16):
- BCL2L1 (BCL2 like 1)
- BOK (BCL2 family apoptosis regulator BOK)
- CIDEA (cell death inducing DFFA like effector a)
- CXCR3 (C-X-C motif chemokine receptor 3)
- DFFA (DNA fragmentation factor subunit alpha)
- DLC1 (DLC1 Rho GTPase activating protein)
- FZD9 (frizzled class receptor 9)
- GLMN (glomulin)
- HSPD1 (heat shock protein family D (Hsp60) member 1)
- HTRA2 (HtrA serine peptidase 2)
- NDUFA13 (NADH:ubiquinone oxidoreductase subunit A13)
- PTGIS (prostaglandin I2 synthase)
- SIRT2 (sirtuin 2)
- TP53 (tumor protein p53)
- TP53BP2 (tumor protein p53 binding protein 2)
- ZC3H12A (zinc finger CCCH-type containing 12A)

Link: http://amigo.geneontology.org/amigo/term/GO:1900117
